Phenotype: abolished protein phosphorylation during cellular response to alkaline pH
Species: Schizosaccharomyces pombe
Database: PomBase single-locus phenotype annotations
Description: A cellular process phenotype observed in the vegetative growth phase of the life cycle in which the phosphorylation of one or more specific proteins, or of specific protein sites, does not occur during a cellular response to a pH above 7.
Identifier: FYPO:0006711
Synonyms: abolished protein phosphorylation during cellular response to alkaline pH during vegetative growth; abolished protein phosphorylation during cellular response to high pH; protein phosphorylation abolished during cellular response to alkaline pH
Parent terms: is a abolished protein phosphorylation during vegetative growth

Genes whose perturbation gives this phenotype (1):
- ssp1 (calcium/calmodulin-dependent (CaMKK) protein kinase Ssp1): ssp1delta (deletion, Western blot assay) PMID:28600551
